# ZNF843 (zinc finger protein 843)

Organism: Homo sapiens
Source: TFLink, small- and large-scale evidence

Targets (740):
MPP7, TMEM255A, MTF2, B4GAT1, ZNF555, PRKCI, HOOK2, NFIA, ADPRS, LMF1, LSM5, SERTAD3, NCOA7, CUEDC2, AGPAT5, CCN1, CGA, MCOLN3, HOXA10, AK4, GFRA3, GTPBP3, KCTD19, COQ10A, LMNB1,
PLD3, TOR1A, CACNB3, ETV2, SLC8A2, PAX6, RRAS, PPFIBP1, SMAD1, MCTP1, TLE3, ADAT2, RPS6KA5, VAV3, INSM1, MPP1, FCHSD2, SMG9, LRP1B, ICA1L, PKM, NUS1, ELAPOR2, GPNMB, NOSIP,
CCDC59, CLASP2, ERAP1, SRFBP1, TEFM, SLC25A16, BACH2, DNAJC25, SH2B3, PAWR, RAD51, PGAP1, CTNNB1, THOC6, EYA1, C19orf47, MAPK6, HEATR3, GTF2H1, ZNF212, ETV4, CCAR2, COX5A, GABBR1, DGAT2,
PAQR8, MPHOSPH9, INO80B-WBP1, RPL15, NDC1, PDCD7, TMEM260, OCIAD1, GABARAP, DVL2, AP1G1, SCARB1, ATXN2L, CACUL1, CCNG2, CASZ1, HOXB9, ESPL1, RFTN1, USP30, HBP1, DECR2, C1orf21, KBTBD4, ERC1,
MTARC1, ACAA2, SLC18A1, DCPH1, LMTK2, MLEC, NR2F2, RBBP7, RPP21, RNF43, CCBE1, WWTR1, TBC1D4, PXN, ATAD3A, HPS5, MRTFB, GATC, CFAP206, CIC, JMJD4, HLA-DMA, HOXC4, STX18, CHFR,
DNAJC25-GNG10, ATP1A1, NCAM1, MRPL34, COG1, REV1, VPS33A, EDC4, ACTR8, JAGN1, COA1, E2F2, ZNF674, S100PBP, ASXL3, NDUFS3, APPBP2, CCDC136, SREBF1, NUAK1, NEURL2, NME2, CLCN6, ASAH1, EFHC1,
PSMD12, FOXJ3, EXTL3, SEC13, HOXA3, AIG1, IGFLR1, INTS14, PIM1, TM7SF3, DRG2, UBE2S, GAS1, DDX55, ZC3H6, LZIC, PALM2AKAP2, BPTF, ADGRL2, ANP32B, MDM2, SYNCRIP, TCF4, FAN1, RPS27,
ALG1, PEX3, KLHDC10, CLN8, RCOR1, DPY19L3, ARHGAP15, SMAD4, TXNDC11, GOLM2, HOXD11, RPL27, PAXBP1, ARID1A, KIAA2013, POLD1, DTNA, SLC9A1, ATP6V0D1, MYL6, CALM1, BLOC1S1, HCFC1R1, ZNF461, LRRC59,
GNB2, DDX10, WDR25, SPINT2, MYO5C, GLA, NIPSNAP2, FAM228B, HNRNPA0, ARHGEF12, MRPL12, MTHFR, EFCAB14, MAP1LC3B, EFHB, DUSP6, MPND, METAP2, GPR85, SF3A3, ZNF77, YBX3, VDAC2, TGFBI, PTPN2,
MTUS1, KLHL32, KRT13, RPS15, DGLUCY, PPP1CC, LUC7L3, DPP8, ECI1, MS4A8, CCDC192, PCDH7, BCKDK, TIGD1, STAT6, ZBTB20, NME1, EPB41, TAGLN2, GALNTL5, ILF3, RBBP5, CAPNS1, MED23, VGLL4,
ZNF217, NAGPA, DOC2A, ELP3, FRMD4B, RPL37, VTA1, NTMT1, PCGF3, WDR47, UTP4, KCNK1, MXD3, MED29, CALM3, RNF150, REV3L, PPCDC, POC1B, SAMD4B, BRD2, GPATCH3, MYG1, FZD1, YARS1,
ARHGEF7, ARHGAP24, G6PC3, SMAP2, TMEM242, CASTOR3P, TBL3, MYO3A, ARID4B, SMG5, PLK3, FZD2, DYNC1I2, PRUNE2, NBPF19, PUSL1, ASCC1, WNT5A, TFAP2A, TSC22D4, RPS26, LRRC36, USP35, TENM3, PNRC1,
AOPEP, KIAA0319, HARS2, RPL26L1, ZNF529, TIPIN, GSTCD, PAFAH2, NOTCH2NLA, MAPK4, ETV5, NR2F1, MECOM, TBL1X, EIF2B1, RBM28, TNRC6A, SLC24A1, LRP6, ZKSCAN3, LIMA1, KANSL2, ATG7, COL17A1, DNAAF19,
HTR3B, GAPDH, UBAP2L, CDKN2C, DLC1, RFC1, NUDT18, WTAP, HOXA9, LAMP1, PRKAR1A, TRUB1, CCNE1, RAB2A, GOLGA3, GMNN, CYP4X1, FAT3, COPS7A, ELSPBP1, RANBP3L, GARNL3, EPHA4, HNRNPH2, SF3B6,
POC1B-GALNT4, TCF3, CWC25, CCDC159, LY6K, EFNA5, CABLES2, SSBP1, RAB40C, BAX, ZNF274, PRPF18, CEBPG, HOXB5, ENPP3, MTERF4, GGPS1, FNTB, RMND1, SGCE, ARHGAP26, EFNA1, ADAP2, ZFP1, CACNB4,
ZBTB45, PDE4A, STRA6, ATF3, XPOT, TSKU, CASC3, PGS1, BZW1, ACAT2, CAMK2N1, FBXO31, METTL25, CLDN7, DNAJC18, INO80B, PEG10, MED14, BCL9, SEMA6A, HOXB8, SRCAP, HDAC2, ARF6, HUS1,
PYCR2, ZIC2, HINT3, BMS1, CAPZA2, STAT3, PARN, UPK3BL1, TRDMT1, SECISBP2L, ASB5, BRWD1, FGD4, ZNF608, DUT, HSPA1A, BRWD3, NFE2L2, LGI4, RGS12, SLC30A10, PHC2, HOXB3, ZNF771, ZNF839,
ANO8, ALDH1A2, EIF4E2, STX8, OSBPL8, TLE4, GNAL, IGF1R, CHN1, ARNT, MXI1, CHD2, SKAP1, STX6, DZIP1L, ARID2, NRP1, ATG5, ALKBH3, ARHGAP28, WDR37, SETD1A, DR1, HNRNPAB, ISY1,
SNAP47, ANKDD1B, MTG1, FNTA, AURKAIP1, ALG10, CDC14A, DPP9, IGF2BP3, ATP6V1H, NKIRAS1, RPS3A, ARHGEF1, MRPS15, DTWD1, SNRPF, FLNA, NUF2, CELF4, CENPU, IQCH, MAP3K5, C6orf136, ODAD2, CZIB,
DDX46, C15orf61, PARP6, ACAP3, CLPTM1, HSP90AA1, SART3, HOXC5, NXN, TCP11L2, CLASRP, C2CD5, TMEM248, STAP2, FRMD6, MAP3K7, ITGA7, PRDX1, RPS19, CLPB, USP3, PLPP5, PDXK, NME5, USE1,
ATOH1, CDC42EP4, CDKN1C, DACH1, GDE1, AMPH, SOX8, WASHC2A, CDIP1, TMEM79, SIX1, SAYSD1, HNRNPF, TBC1D5, PMAIP1, RESF1, SCN1B, SLC35F1, UNC13B, GLI3, YJU2B, YTHDF1, POLR3E, SMG7, TPM1,
PPP2R5C, BBX, METTL9, MCC, MYL12A, CYTH1, TIPARP, SMG8, FANCA, TTI2, NMNAT1, SELENBP1, SERTAD4, NR1H2, SUDS3, SPOP, BDP1, MARCHF8, TSHZ2, STMND1, HOXA5, SPNS1, NUP133, PARK7, LTBP1,
DYNC1I1, HARS1, CFDP1, CLN3, CTSA, MAGI1, NCBP2AS2, CNOT6, DYNC2I2, CCT6B, PCCB, NOP16, EIF2D, HIVEP3, N4BP1, PRSS23, DNAJB6, CREM, CDC73, CSNK1D, HEPHL1, THAP3, PEPD, RCN1, CSRP2,
DERPC, HEXIM1, KCNB1, PPFIA3, IDI1, ISLR2, CNIH3, ZNF827, VWA8, RAB5A, SLC44A1, NEURL4, SATB1, PPP5D1P, RGS5, EFTUD2, UCHL5, RO60, LAMA4, WDFY3, TLE6, ANKRD10, CFAP74, SLX9, RNF217,
SNAPC5, SCAPER, SSU72, MIER1, EPRS1, ASB2, FHL1, OGDH, NCOR2, DISC1, PAF1, RALGDS, ZEB2, POLR2J3, ERLIN2, CALM2, PEX39, NET1, CDKN1B, MTRFR, GBA1, TASOR, ATXN7L1, PRRG2, ACTBL2,
SIAH1, TNC, AAGAB, MOB4, CHTF8, DST, USP32, KCTD21, PDZRN3, FAM168A, EMX2, ERBB3, LTAP1, PRDM6, SLBP, MET, WDR62, FAM187A, MYOM2, GSTO1, HP1BP3, SKIDA1, RGS16, SUMF1, ASH2L,
GNGT1, TRIAP1, CAV1, THAP8, ITGB3BP, CACYBP, SMIM13, ATP11C, H3-3A, FTO, ECH1, REXO4, NREP, INO80C, RPS13, TRIM39, MAGI2, YWHAZ, ADD3, DDX41, SRD5A1, INTS12, NOP14, FNDC3B, DNM1L,
NECAP2, KCNIP2, PIK3R3, VPS51, MACIR, SLC25A37, SLC39A3, PTBP1, XTBD1, AMACR, FERMT2, MED13L, CEBPA, AP2S1, ATP9B, RERE, NFIB, S100A2, TOB2, MVK, ZCCHC24, PRKG1, MRPS31, NSUN2, CCDC8,
ANK1, PPP1R16A, ABHD2, KCNK5, MEGF8, ENC1, SOD2, MAGOHB, SLC11A2, MIB2, TLE2, PDE8A, GTF2H3, OTULIN, BRPF1, FAM227B, SSBP2, DNAI4, CHCT1, PPM1H, SEMA6D, SLC25A53, CLIC4, EFCAB7, PAFAH1B3,
HEXA, ZNF503, MRPL1, KPTN, PBX3, TXLNB, NCBP2, GRK4, HSPA1B, CABLES1, SMARCD2, H4C1, PTPRG, RAD52, MMAB
